Organism: Nakaseomyces glabratus CBS 138
Source: Gene Ontology annotations
Aspect: molecular function
Evidence codes: IEA electronic annotation

Genes annotated directly (1):
- CAGL0K09086g: enables, IEA

GO term: polynucleotide 5'-hydroxyl-kinase activity
Catalysis of the reaction: NTP + 5'-dephosphopolynucleotide = NDP + 5'-phosphopolynucleotide. The polynucleotide may be DNA or RNA.
Identifier: GO:0051731
Synonyms: 5'-dephosphopolynucleotide kinase activity; 5'-hydroxyl polynucleotide kinase activity; polynucleotide 5'-hydroxy-kinase activity; polynucleotide 5'-hydroxyl kinase (phosphorylating) activity
Parent terms: is a phosphotransferase activity, alcohol group as acceptor; is a nucleobase-containing compound kinase activity
